GO term: ABC-type guanine transporter activity
Species: Drosophila melanogaster
Database: Gene Ontology annotations
Description: Catalyses the reaction: ATP + H2O + guanine(out) = ADP + phosphate + guanine(in).
Identifier: GO:0008558
Synonyms: guanine ABC transporter
Parent terms: is a guanine transmembrane transporter activity; is a ABC-type transporter activity
Aspect: molecular function
Evidence codes: IEA electronic annotation; IMP mutant phenotype

Genes annotated directly (2):
- bw (brown): enables, IEA
- w (white): enables, IMP PMID:10407069; IEA
